# negative regulation of centrosome duplication

Organism: Sus scrofa
Source: Gene Ontology annotations
Aspect: biological process
Evidence codes: IEA electronic annotation

Any process that decreases the frequency, rate or extent of centrosome duplication. Centrosome duplication is the replication of a centrosome, a structure comprised of a pair of centrioles and peri-centriolar material from which a microtubule spindle apparatus is organized.

Genes annotated directly (3):
- CCNF (cyclin F): involved in, IEA
- CENATAC (centrosomal AT-AC splicing factor): involved in, IEA
- NPM1 (nucleophosmin 1): involved in, IEA

Further genes annotated to more specific terms (5):
CDK5RAP2 KAT2A KAT2B RBM14 SAXO6

Identifier: GO:0010826
Parent terms: is a regulation of centrosome duplication; is a negative regulation of centrosome cycle
Regulates: negatively regulates centrosome duplication
Child terms with annotated genes: negative regulation of centriole replication (5)
